Organism: Homo sapiens
Source: Harmonizome dataset JASPAR Predicted Transcription Factor Targets
Set type: transcription factor
Association: target gene-transcription factor associations predicted using known transcription factor binding site motifs
Measurement: association by computational motif search

Genes (2534):
AADACL2, AADAT, AAMP, AARS1, ABAT, ABCA7, ABCB11, ABCB5, ABCB8, ABCC5, ABCG1, ABHD1, ABHD12, ABHD17B, ABHD18, ABHD6, ABLIM1, ACAA1, ACADM, ACADS, ACAT1, ACE, ACIN1, ACKR1, ACOT1,
ACOT2, ACOT4, ACOT7, ACOX3, ACP5, ACSL3, ACSM1, ACSM6, ACTG2, ACTL8, ACTN1, ACTN3, ACTR1A, ACTR5, ACVR1B, ACVR1C, ACVRL1, ADAMDEC1, ADAMTSL2, ADAT1, ADGRE3, ADGRF1, ADGRF4, ADH1C, ADH4,
ADIG, ADNP, ADORA1, ADTRP, AEN, AFG2B, AGFG2, AGK, AGL, AGPAT1, AGTR1, AHDC1, AIG1, AIMP2, AK3, AKAP8L, AKR1B1, AKR1C4, AKR7A3, AKT1S1, ALAD, ALAS2, ALDH1B1, ALDH3A2, ALDH4A1,
ALDH8A1, ALG10, ALG11, ALG12, ALG13, ALG1L1P, ALKBH6, ALMS1, ALPK3, ALX3, AMACR, AMBN, AMELX, ANG, ANK2, ANKHD1, ANKHD1-EIF4EBP3, ANKRD11, ANKRD22, ANKRD28, ANKRD29, ANKRD55, ANP32E, ANTXR1, ANXA1,
ANXA5, ANXA7, AOC2, AP1M1, AP2A1, AP3B2, AP4M1, AP4S1, APBB1, APOBEC4, APP, APTX, AQP4, ARFGAP2, ARHGAP17, ARHGAP18, ARHGAP24, ARHGAP25, ARHGAP33, ARHGAP42, ARHGAP8, ARHGDIG, ARHGEF6, ARHGEF7, ARHGEF9,
ARID4A, ARID4B, ARK2C, ARL4A, ARL5A, ARL6IP5, ARL6IP6, ARMC1, ARMH1, ARPC1A, ARPC5, ARR3, ARRB2, ARRDC2, ARRDC4, ARSF, ARSJ, ARV1, ARVCF, ARX, ASB11, ASB5, ASF1B, ASNSD1, ASPG,
ASRGL1, ASTN1, ATAT1, ATG10, ATG13, ATG5, ATG9A, ATL1, ATN1, ATP10D, ATP23, ATP2B2, ATP5F1A, ATP5MC1, ATP5PD, ATP6V0B, ATP6V1G2, ATP7B, ATRN, ATRX, AURKA, AURKB, AURKC, AVP, AVPR1A,
AXIN1, AZI2, B3GAT3, B3GLCT, B3GNT6, B3GNT8, B4GALT4, BABAM1, BAG3, BAGE, BAGE2, BAGE3, BAGE4, BAGE5, BAHD1, BARHL2, BAZ1B, BBS12, BBS7, BCAN, BCAR3, BCAS4, BCKDHB, BCL2L1, BCO2,
BCR, BDNF, BET1, BET1L, BICD1, BIN1, BIRC2, BLNK, BLOC1S3, BLTP3A, BMAL1, BMERB1, BMP4, BOD1, BOK, BOLA1, BPY2, BPY2B, BPY2C, BRCA1, BRD2, BRD9, BRIX1, BRSK1, BSG,
BTBD3, BTBD7, BTBD9, BTN2A1, BTN2A2, C11orf87, C12orf71, C12orf75, C12orf76, C15orf32, C15orf40, C16orf78, C18orf54, C18orf63, C19orf73, C1orf105, C1orf198, C1orf53, C1QTNF7, C2orf78, C3orf18, C4BPB, C4orf33, C5orf22, C6,
C6orf58, C7orf57, C8orf48, CA13, CA3, CABIN1, CACFD1, CACNA1G, CACNB1, CACNG7, CACYBP, CADM2, CADPS, CALB1, CALCR, CALML4, CALN1, CALR3, CALU, CAMTA1, CAP2, CAPRIN2, CARHSP1, CARS2, CASK,
CASP2, CASP4, CASP6, CAT, CAV1, CBX1, CBX5, CC2D2A, CC2D2B, CCDC102A, CCDC102B, CCDC146, CCDC167, CCDC169, CCDC169-SOHLH2, CCDC25, CCDC34, CCDC39, CCDC71, CCDC85A, CCHCR1, CCL15, CCL18, CCL4L1, CCL4L2,
CCNA1, CCNA2, CCNB1, CCNB1IP1, CCND3, CCNG1, CCT2, CD151, CD163L1, CD1D, CD2, CD72, CDADC1, CDC20B, CDC25B, CDC25C, CDC45, CDC5L, CDC6, CDC7, CDC73, CDCA3, CDH12, CDH17, CDH26,
CDHR1, CDK15, CDK18, CDK2, CDK20, CDK2AP1, CDK5R2, CDK5RAP1, CDKL5, CDKN2D, CDKN3, CEACAM6, CELF1, CELF2, CENPA, CENPC, CENPI, CENPM, CENPV, CENPW, CEP126, CEP135, CEP164, CEP20, CEP250,
CEP350, CEP44, CEP57, CEP70, CEP78, CEP85L, CEP89, CERT1, CES5A, CETN2, CETN3, CFAP144, CFAP161, CFAP20DC, CFAP221, CFAP251, CFAP298, CFAP36, CFAP44, CFAP57, CFAP68, CFAP90, CFDP1, CFHR3, CFHR4,
CFHR5, CFI, CGN, CGRRF1, CH25H, CHAC1, CHCHD6, CHEK2, CHKB, CHL1, CHPF2, CHRNA3, CHRNA5, CHRNB2, CHST11, CHST7, CHST9, CHURC1, CHURC1-FNTB, CIART, CIB1, CIDEB, CINP, CIP2A, CISH,
CITED1, CKMT2, CKS1B, CLASP2, CLCN3, CLDN12, CLDN17, CLDN2, CLEC16A, CLEC2B, CLINT1, CLIP4, CLK4, CLLU1, CLPSL1, CLSPN, CLTC, CLTRN, CLXN, CMA1, CMKLR2, CMTM1, CMTM4, CNBP, CNDP2,
CNEP1R1, CNN3, CNNM3, CNOT1, CNOT3, CNTF, CNTN5, COG2, COG8, COL10A1, COL1A1, COL4A5, COL4A6, COPB1, COPS3, COPS7A, COPZ1, COQ10B, COQ4, COQ7, COX11, COX17, COX6A2, COX6B1, COX7A2,
COX7B, CPA5, CPED1, CPLX2, CPN1, CPNE1, CPNE4, CPS1, CPT2, CPXCR1, CR1L, CRADD, CREG1, CRELD2, CRHR1, CRIPAK, CRISP3, CRY1, CRYBA4, CRYBB3, CRYGB, CRYGD, CS, CSH1, CSH2,
CSHL1, CSK, CSMD1, CSN1S1, CSN2, CSTF2T, CTC1, CTCF, CTF1, CTLA4, CTNNBL1, CTNND1, CTRC, CTSA, CUL4A, CX3CR1, CXCL13, CXCL9, CXCR2, CXXC1, CYB561D1, CYB561D2, CYB5A, CYB5B, CYBB,
CYLD, CYP11B2, CYP19A1, CYP1A2, CYP20A1, CYP24A1, CYP26A1, CYP27C1, CYP2A6, CYP2C8, CYP3A43, CYP3A5, CYP4B1, CYP4F2, CYP4F8, CYS1, CYYR1, DAB1, DAB2, DACH2, DAPK1, DAPK3, DAPL1, DARS2, DAZ4,
DBP, DBR1, DCAF10, DCAF12L2, DCAF13, DCAF7, DCAF8L1, DCAF8L2, DCAKD, DCANP1, DCBLD2, DCDC1, DCP2, DCTD, DCTPP1, DDIAS, DDX10, DDX11, DDX18, DDX19B, DDX23, DDX24, DDX42, DDX5, DDX50,
DDX56, DDX60L, DEFB103A, DEFB103B, DEFB119, DEFB126, DEFB132, DERL2, DEXI, DFFA, DGCR2, DGCR8, DGKB, DGKD, DGKI, DGUOK, DHFR, DHH, DHRS2, DHRS7B, DHX36, DIPK2B, DIS3, DISP2, DKC1,
DLC1, DLG1, DLG3, DLX1, DLX3, DLX5, DMAC2L, DMD, DMKN, DMRTC2, DNAAF19, DNAAF6, DNAAF9, DNAH14, DNAH7, DNAH9, DNAI2, DNAJA1, DNAJB11, DNAJB2, DNAJB5, DNAJC14, DNAJC21, DNAJC7, DNM2,
DNM3, DNTTIP2, DOLPP1, DOP1B, DORIP1, DPCD, DPF3, DPH3, DPH6, DPP10, DPY19L2, DRC11, DRC3, DRD2, DSC1, DSC3, DST, DTHD1, DTNB, DTNBP1, DTWD2, DUOX1, DUS3L, DUSP3, DYDC1,
DYDC2, DYNLRB1, DYNLT3, DYNLT5, E2F1, E2F3, E2F7, EBAG9, EBP, EBPL, ECSIT, ECT2, EDA2R, EDAR, EDC3, EED, EEF1AKMT3, EEF2, EEFSEC, EGFL6, EGFLAM, EGR2, EHD3, EHD4, EIF2AK3,
EIF2AK4, EIF2D, EIF4E2, EIF4E3, EIF5, ELAC2, ELAPOR2, ELAVL3, ELFN2, ELK1, ELK4, ELL2, ELMO1, ELP1, EMB, EMC9, EMD, EML2, EML4, EML5, ENOPH1, ENOX2, ENPP3, ENPP5, ENSA,
EPB41, EPB41L3, EPB41L4B, EPHA3, EPHA6, EPHB1, EPHX2, EPOP, EPS8, ERAP2, ERCC1, ERG, ERI3, ERICH3, ERMAP, ERV3-1, ESCO2, ESF1, ESM1, ESRRG, ESX1, ESYT1, ESYT3, ETFA, ETNPPL,
ETS1, ETV1, ETV5, EVA1A, EVA1B, EVA1C, EVI5L, EXOC1, EXOC6, EXOSC10, EXOSC2, F2RL1, FAABTP, FABP4, FABP5, FABP6, FAIM2, FAM110A, FAM110B, FAM110D, FAM111A, FAM117A, FAM124A, FAM131B, FAM153B,
FAM153CP, FAM163A, FAM168B, FAM169BP, FAM170A, FAM185A, FAM193B, FAM219B, FAM221A, FAM221B, FAM24A, FAM24B, FAM3B, FAM43A, FAM76B, FAM78B, FAM81A, FANCA, FANCB, FANCI, FAR2, FASTKD3, FBH1, FBLN5, FBXL22,
FBXO15, FBXO16, FBXO22, FBXO45, FBXO5, FBXO7, FBXO8, FCGR2A, FCN2, FCRL5, FCRLA, FDPS, FEZ2, FGF13, FGFBP3, FGGY, FHL1, FIBCD1, FIBP, FKBP14, FKBP1A, FKBP1B, FKBP4, FKBP5, FLG,
FLJ44635, FLRT2, FLT3LG, FLYWCH2, FMO4, FMR1, FNBP4, FNDC3B, FOCAD, FOLR2, FOXA2, FOXB1, FOXD4L6, FOXE1, FOXG1, FPGS, FPR2, FPR3, FREM2, FRMD1, FSD2, FSHB, FXYD3, FYN, FZD2,
G3BP1, G6PC2, GAB2, GABARAP, GABBR1, GABRA4, GABRA6, GABRB3, GABRR1, GADD45G, GALNT1, GALNT13, GALNT5, GALT, GANAB, GAP43, GARIN6, GAS1, GATA3, GBF1, GBP2, GBP5, GC, GCC2, GCFC2,
GCH1, GCHFR, GCK, GCNT1, GDA, GDI2, GEN1, GFRA2, GFRA3, GH1, GH2, GHRH, GINS1, GINS3, GJA5, GJA8, GJA9, GJB5, GLA, GLO1, GLRA1, GLRX5, GLTP, GLYAT, GLYATL1,
GM2A, GMNC, GMPS, GNA12, GNAI1, GNAI2, GNAL, GNAO1, GNAS, GNAT2, GNAZ, GNRH1, GOLGB1, GOLM2, GOLPH3L, GOLT1B, GOSR1, GP2, GPI, GPKOW, GPM6B, GPR108, GPR139, GPR146, GPR152,
GPR180, GPR3, GPR52, GPR61, GPR82, GPR83, GPR85, GPRC5A, GPRC5B, GRAMD1C, GRAMD2B, GRB10, GRB14, GREM2, GRHL2, GRHL3, GRIK1, GRIN1, GRINA, GRIP1, GRIPAP1, GRK1, GRK6, GRPEL1, GRPR,
GSDME, GSG1, GSK3B, GSR, GSTK1, GSX2, GTF2B, GTF3A, GUCA2B, GUCY1A1, GYPA, GYPE, GZMA, H1-1, H1-10, H1-2, H1-5, H2AC11, H2AC13, H2AC17, H2AC18, H2AC19, H2AC6, H2AJ, H2AX,
H2AZ2, H2BC11, H2BC12, H2BC13, H2BC17, H2BC21, H2BC26, H2BC5, H2BW2, H3-3B, H3-5, H3C10, H3C14, H3C4, H3C7, HACD3, HADH, HAUS4, HAUS8, HBG1, HBG2, HCP5, HDAC2, HDDC2, HDGFL2,
HDLBP, HEATR5B, HECA, HES7, HFE, HIF3A, HIGD1A, HINT2, HIPK2, HIRA, HJURP, HK2, HK3, HLA-B, HLA-C, HLA-DMA, HLA-DOB, HLA-DRA, HMCN1, HMGB1, HMGB2, HMGB3, HMGCR, HMGCS1, HMGN1,
HMGN3, HMMR, HMSD, HNF1B, HNRNPA1, HNRNPA1L2, HNRNPA2B1, HNRNPC, HNRNPH2, HNRNPL, HNRNPLL, HNRNPUL1, HNRNPUL2, HOMEZ, HOOK1, HORMAD1, HORMAD2, HOXB3, HOXB7, HRC, HSD17B10, HSD17B13, HSD17B2, HSD17B7, HSD3B1,
HSD3B2, HSF2, HSF4, HSP90B1, HSPA1B, HSPA5, HSPA8, HSPB6, HSPBAP1, HTR7, HYI, HYKK, ICAM4, ICE1, ID3, IDO1, IER3, IER5L, IFI30, IFI6, IFIT1, IFIT3, IFITM2, IFNA13, IFNA2,
IFNA8, IFRD1, IFT122, IFT70A, IFT74, IFT80, IGF2, IGFL2, IGFL3, IGIP, IGSF21, IGSF9, IKBIP, IKBKG, IL11RA, IL18, IL1B, IL1R2, IL20RB, IL23A, IL23R, IL25, IL31RA, IL36B, IL38,
ILF2, ILKAP, IMMP1L, INCENP, ING1, ING3, INKA2, INPP5A, INSM1, INTS3, INTS9, IPCEF1, IPO5, IQSEC3, IRAK1, IRAK3, IRAK4, IREB2, IRF3, IRF6, IRF8, IRS4, IRX2, ISCA2, ISG20,
ISG20L2, ISOC2, ISY1, ISY1-RAB43, ITGA1, ITGA6, ITGB1, ITGB1BP2, ITIH5, ITPKB, ITPRID1, ITPRIP, ITSN1, JAM3, JAML, JPT2, JRKL, JUP, KALRN, KAT6B, KATNAL2, KATNB1, KBTBD3, KBTBD8, KCNA1,
KCNA4, KCND1, KCNE1, KCNG1, KCNIP4, KCNJ3, KCNK10, KCNK16, KCNN2, KCTD2, KCTD5, KCTD9, KDM2A, KDM3B, KDM4A, KDM4B, KDM4C, KDM5C, KEL, KGD4, KHSRP, KIAA0825, KIF15, KIF5C, KIFAP3,
KIFC3, KLB, KLF8, KLHDC10, KLHL13, KLHL25, KLHL26, KLHL34, KLHL5, KLK11, KLK2, KLRC2, KLRC3, KMT5C, KNL1, KNSTRN, KPNB1, KRABD4, KRABD5, KRT2, KRT20, KRT25, KRT28, KRT3, KRT33B,
KRT35, KRT81, KRTAP10-8, KRTAP11-1, KRTAP19-8, KRTAP2-1, KRTAP4-11, KRTAP4-5, KRTAP4-8, L2HGDH, LARP1B, LAS1L, LAT2, LATS2, LAX1, LBP, LCA5, LCE2A, LCE6A, LCOR, LDAF1, LDAH, LDB2, LDHAL6B, LDHB,
LDLR, LECT2, LEF1, LEFTY1, LELP1, LEMD1, LEMD3, LENEP, LENG1, LGALS14, LGALS8, LGALS9, LGI4, LGMN, LGR6, LHB, LIG4, LILRA5, LIN52, LIN7A, LINC01588, LINC02877, LINC02909, LINC03040, LIPT1,
LMAN2L, LMBRD2, LMNTD1, LMO2, LMO7, LNX1, LORICRIN, LPAR6, LRATD1, LRCH4, LRFN2, LRG1, LRP12, LRP2BP, LRP6, LRPPRC, LRR1, LRRC1, LRRC10, LRRC17, LRRC2, LRRC20, LRRC28, LRRC4C, LRRC8D,
LRRTM3, LSM10, LSM6, LTB4R, LTBP1, LTK, LTN1, LTO1, LUM, LYG2, LYPD1, LYPD4, LYPLA1, LYZL6, LZTR1, MACIR, MACO1, MAEA, MAFIP, MAGEA11, MAGEA4, MAGEB16, MAGEB4, MAGEC3, MAGED1,
MAGEE1, MAGEH1, MAGIX, MAML1, MAN1A1, MANSC1, MAP3K11, MAP3K13, MAP3K3, MAP3K7, MAP3K7CL, MAP4K3, MAP4K5, MAP9, MAPK15, MAPK7, MAPKAPK5, MAPRE3, MARCKS, MARK2, MAST1, MAST4, MATCAP2, MATK, MATN2,
MATN3, MATN4, MAX, MBNL1, MC2R, MC5R, MCAT, MCCC2, MCCD1, MCHR2, MCM6, MCM7, MCTS1, MCUB, MDM4, ME3, MECOM, MECP2, MECR, MED21, MED27, MED30, MED7, MEF2C, MEGF9,
MEIS3, MEPE, MESP1, METTL16, METTL25B, MFAP3L, MFSD1, MFSD6L, MGAT2, MGP, MID2, MIER1, MIER3, MIGA1, MIGA2, MIS12, MISO1, MKI67, MLH1, MLYCD, MMAB, MMADHC, MMP13, MMP20, MMP7,
MOCS1, MOG, MORC4, MORF4L2, MORN4, MPND, MPP1, MPP4, MPV17, MPV17L2, MRAS, MRE11, MREG, MRGPRE, MRO, MRPL11, MRPL16, MRPL4, MRPL40, MRPL48, MRPL49, MRPL52, MRPS18B, MRPS24, MRS2,
MS4A8, MSANTD2, MSANTD4, MSH4, MSH5, MSL3, MSR1, MSS51, MSTO1, MSX1, MSX2, MTCL2, MTFP1, MTFR2, MTHFD2, MTMR11, MTMR12, MTMR4, MTOR, MTRFR, MTRNR2L4, MTRNR2L6, MTRNR2L7, MTSS1, MUC21,
MUM1, MUSK, MVD, MXD1, MXD3, MXRA7, MYBPC1, MYD88, MYH14, MYH3, MYH8, MYO16, MYO18A, MYO6, MYOC, MYOD1, NAA50, NACA2, NAIF1, NANS, NARF, NASP, NAT1, NBR1, NCALD,
NCF4, NCKAP1, NDC80, NDFIP1, NDRG1, NDUFA11, NDUFA2, NDUFAF2, NDUFAF4, NDUFAF8, NDUFB10, NDUFB11, NDUFB6, NDUFB8, NEDD4L, NEDD8-MDP1, NEFH, NEIL1, NEK1, NEK2, NELL2, NEMP1, NEMP2, NET1, NETO2,
NEXMIF, NF1, NFASC, NFATC1, NFATC3, NFE2, NFE2L1, NGDN, NHEJ1, NHERF1, NHLH2, NIBAN1, NKAPL, NKD1, NKIRAS2, NKX3-1, NLGN1, NLGN4X, NLGN4Y, NLK, NLRP2, NLRP4, NME6, NMNAT3, NMRK2,
NMT1, NOB1, NOL6, NOS2, NOS3, NOSTRIN, NOX5, NPC2, NPHP3, NPM2, NQO1, NR2C2, NR2F2, NR3C2, NRF1, NRG1, NRSN1, NRXN1, NRXN2, NRXN3, NSDHL, NT5DC2, NTAQ1, NTPCR, NTRK2,
NUB1, NUBP1, NUBP2, NUBPL, NUDC, NUDCD2, NUDT12, NUDT13, NUDT16L1, NUDT2, NUDT22, NUP155, NUP160, NUP188, NUP205, NUP214, NUP43, NUP54, NUTF2, NXPE1, NXPE4, NXT2, NYNRIN, OAT, OCLN,
ODAD3, ODF2L, OGFRL1, OLFML3, OLIG3, ONECUT1, ONECUT2, OOSP2, OPRM1, OR10H2, OR12D2, OR13A1, OR2H2, OR2S2, OR52K2, OR52N4, OR5B2, OR9Q2, ORC3, ORC4, ORC6, ORMDL2, OSBP, OSBPL9, OSTC,
OTUD4, OTULINL, OTX2, P2RY10, P2RY13, P2RY6, PABIR2, PABPC4, PAG1, PAIP2B, PAK3, PALMD, PALS1, PAN2, PANK1, PAQR5, PARD6B, PARP15, PARP4, PARS2, PASD1, PAX8, PAXBP1, PBX1, PC,
PCBP3, PCDH10, PCDH11X, PCDH17, PCDHA12, PCDHA4, PCDHGA12, PCDHGC3, PCED1A, PCF11, PCNA, PCNX4, PCOTH, PCP4, PCP4L1, PCSK4, PCTP, PDCD10, PDCD1LG2, PDE11A, PDE1B, PDE1C, PDE4A, PDE4B, PDE4D,
PDE4DIP, PDE5A, PDGFD, PDHA1, PDK2, PDK3, PDXP, PELO, PEX12, PEX19, PFKM, PGA3, PGC, PGK1, PGP, PGPEP1L, PGRMC2, PHC2, PHF20L1, PHGR1, PHLDB2, PHTF2, PI4K2A, PIAS1, PIF1,
PIGA, PIGK, PIGV, PIK3R3, PIN1, PIN4, PIP4P1, PIP5K1C, PIP5KL1, PITRM1, PITX2, PKHD1L1, PKIA, PKP1, PKP2, PKP4, PLA2G2A, PLA2G4A, PLA2G5, PLA2G6, PLAA, PLAC4, PLAC8, PLAGL1, PLCXD2,
PLEKHA5, PLEKHA8, PLEKHG7, PLEKHH2, PLEKHS1, PLIN3, PLPP1, PLSCR2, PLXDC2, PMCH, PMEL, PMF1, PMF1-BGLAP, PMFBP1, PMP2, PNCK, PNKP, PNPLA7, PNPO, PNRC2, PODXL2, POGZ, POLD2, POLD4, POLG,
POLR2G, POLR2I, POLR3B, POLR3GL, POLR3K, POSTN, POTEC, POTEF, POU2F3, POU3F4, PPCDC, PPIB, PPID, PPIL1, PPM1B, PPM1K, PPME1, PPP1CB, PPP1R12A, PPP1R13L, PPP1R1A, PPP1R3B, PPP1R3F, PPP2R1A, PPP2R2B,
PPP2R5A, PPP2R5C, PPP2R5D, PPP2R5E, PPP5C, PPP6C, PPP6R3, PPWD1, PRAMEF2, PRAP1, PRB2, PRDM10, PRDM14, PRDM9, PREX2, PRG4, PRKACA, PRKAR1A, PRKCZ, PRMT1, PRMT2, PROC, PROCA1, PROM1, PROM2,
PROSER3, PRPF19, PRPS2, PRPSAP1, PRR11, PRR23C, PRR29, PRRG1, PRSS1, PRSS3, PRSS55, PRSS58, PRXL2C, PSAP, PSMA1, PSMA3, PSMA5, PSMB2, PSMB3, PSMC3, PSTK, PTBP1, PTCHD3, PTCHD4, PTER,
PTGER4, PTH, PTHLH, PTMS, PTP4A1, PTPN14, PTPN4, PTPRF, PTTG1, PUS10, PUS7L, PYCR3, PYGL, QARS, QDPR, R3HCC1L, RAB2B, RAB37, RAB3GAP1, RAB3IP, RAB40A, RAB40B, RAB40C, RAB41, RAB4B,
RAB5B, RAB7A, RAB9A, RABGAP1, RABGGTA, RAC2, RAD51C, RADIL, RAET1G, RALB, RALGAPA2, RANBP9, RAP1GAP, RAP2B, RAPGEF3, RARB, RASAL3, RASSF5, RASSF6, RASSF7, RAVER1, RB1, RBBP6, RBBP9, RBL1,
RBL2, RBM10, RBM15, RBM22, RBM23, RBM25, RBM3, RBM4, RBM41, RBM44, RBMS2, RBP4, RCL1, RCN2, RDH11, RDH14, RDH5, REC8, RECQL, RECQL5, REEP1, REEP6, RELL1, RERE, RFPL2,
RFTN1, RFWD3, RFX4, RGPD3, RGPD6, RGS10, RGS20, RGS3, RGS9, RHEBL1, RHOB, RHOXF1, RIC3, RIDA, RIMS1, RIOK2, RLIM, RMI1, RMND5A, RNASE12, RNASE4, RNASE7, RNASE9, RND3, RNF148,
RNF17, RNF34, RNF4, RNF40, RNF44, RNF5, RNFT2, ROBO1, ROBO4, RORA, RORB, RPH3A, RPL19, RPL26, RPL30, RPL34, RPL36AL, RPL38, RPL5, RPRD1B, RPS27, RPS4Y1, RPS6KA1, RPS6KA5, RRAGA,
RRBP1, RSU1, RTL8B, RTN2, RTN3, RTP4, RUFY1, RUMY1, RUMY2, RUMY4, RUNX1T1, RUSC1, RUSC2, RWDD3, RWDD4, S100A16, S100A8, S100G, SACK1D, SACS, SALL4, SAMD12, SAMD8, SAMD9L, SANBR,
SAP130, SARNP, SARS1, SAV1, SAXO1, SAXO6, SBDS, SBNO2, SCAI, SCAMP3, SCAPER, SCGB1D4, SCLT1, SCLY, SCN11A, SCN2A, SCOC, SCP2D1, SDCBP, SDF2, SDS, SEC11C, SEC14L1, SEC14L2, SEC22A,
SEC31A, SEC61G, SEL1L, SEL1L3, SEMA3B, SEMA4D, SEMA6C, SEMG1, SERPINB7, SERPING1, SERPINH1, SERPINI1, SERTM1, SESN3, SETD2, SETD6, SF1, SFPQ, SFR1, SFTPA1, SFTPA2, SGCZ, SGMS2, SH2D4A, SH3GL3,
SH3KBP1, SHC1, SHISA3, SHLD2, SHPRH, SHROOM1, SHROOM2, SI, SIAH3, SIGLEC7, SIL1, SIM1, SIMC1, SIN3A, SIX5, SIX6, SKA2, SLC11A2, SLC12A3, SLC12A5, SLC12A6, SLC13A3, SLC17A2, SLC17A7, SLC18A1,
SLC1A4, SLC22A13, SLC22A2, SLC22A6, SLC25A13, SLC25A15, SLC25A23, SLC25A42, SLC26A2, SLC27A1, SLC28A3, SLC2A6, SLC2A8, SLC30A8, SLC31A2, SLC33A1, SLC35A2, SLC35A3, SLC35B1, SLC35D3, SLC35F1, SLC37A4, SLC38A6, SLC38A7, SLC39A12,
SLC39A3, SLC41A2, SLC44A5, SLC45A3, SLC46A3, SLC4A1AP, SLC4A4, SLC5A8, SLC6A2, SLC7A3, SLC7A4, SLC8A3, SLC9A8, SLC9C2, SLCO3A1, SLCO6A1, SLF2, SLFN12, SLFNL1, SMAD3, SMARCE1, SMC1B, SMG7, SMNDC1, SMUG1,
SNCA, SNRNP25, SNRNP40, SNRPA, SNRPD2, SNRPF, SNTB2, SNX16, SNX17, SOAT1, SOCS5, SOCS7, SOD2, SON, SORBS2, SOSTDC1, SOX14, SOX6, SP1, SP110, SP140, SP2, SPAG16, SPAG17, SPAM1,
SPANXN4, SPART, SPATA19, SPATA21, SPATA25, SPATA31A1, SPATA31A5, SPATA31C2, SPATA31D1, SPATA31D3, SPATA31D4, SPATA31F1, SPATA31G1, SPATA6L, SPDL1, SPESP1, SPI1, SPINK7, SPINK9, SPOCD1, SPOCK2, SPOCK3, SPRING1, SPRN, SPSB4,
SPTLC1, SPTLC2, SPTSSB, SQOR, SRGAP1, SRPK2, SRSF6, SSR4, SSX2, SSX2B, SSX3, SSX4, SSX4B, SSX5, SSX7, ST3GAL3, ST7, ST8SIA4, STAB2, STAC2, STAG1, STAMBPL1, STARD4, STARD7, STIM2,
STIMATE, STIMATE-MUSTN1, STIP1, STK17B, STK31, STK32A, STK33, STK40, STMN4, STOM, STOML2, STRA13, STRA6, STRIP2, STS, STT3A, STX8, STXBP1, STXBP5, STXBP5L, SUCLG2, SUFU, SULT1A2, SUMF2, SUN3,
SUPT20H, SUSD3, SUV39H1, SVOP, SWSAP1, SYCE1, SYCN, SYCP3, SYK, SYNE2, SYNGAP1, SYNJ2, SYNRG, SYS1, SYT10, SYT17, SYT4, SZT2, TAB3, TACC2, TAF1A, TAF1C, TAF1L, TAF9B, TAFA3,
TAL2, TARBP2, TARS2, TAS2R3, TAS2R38, TAS2R43, TBC1D10B, TBC1D13, TBC1D23, TBC1D26, TBC1D28, TBC1D30, TBC1D31, TBC1D32, TBC1D3H, TBCC, TBCEL, TBX22, TBXAS1, TCAIM, TCEAL2, TCEANC, TCERG1, TCF12, TCF15,
TCN1, TCOF1, TCTA, TDO2, TDP1, TDRD3, TDRD9, TDRKH, TEAD2, TECR, TEDC1, TEF, TEKT3, TEKTL1, TENT5B, TENT5D, TES, TESK2, TEX55, TFAP2D, TFG, TGM5, THAP1, THAP4, THAP8,
THAP9, THSD1, THSD4, TINAGL1, TJP2, TLCD4, TLE1, TLE6, TLR7, TM4SF18, TM4SF20, TMC1, TMC5, TMCO5A, TMED10, TMEM126A, TMEM127, TMEM140, TMEM14C, TMEM154, TMEM156, TMEM165, TMEM169, TMEM186, TMEM207,
TMEM218, TMEM225, TMEM231, TMEM234, TMEM243, TMEM245, TMEM256, TMEM273, TMEM33, TMEM45B, TMEM53, TMEM61, TMEM63B, TMEM70, TMEM8B, TMEM98, TMIGD1, TMPRSS11B, TMPRSS11D, TMPRSS4, TMX1, TMX2, TNFAIP6, TNFAIP8, TNFRSF10B,
TNFRSF11B, TNFRSF1A, TNFSF14, TNFSF15, TNFSF4, TNIP3, TNPO1, TNPO3, TNRC18, TNRC6B, TNS2, TOE1, TOM1L2, TOMM20, TOMM34, TOMM40, TOMM40L, TOMM70, TOP2A, TOPAZ1, TOX2, TOX4, TP53I11, TP53INP1, TP53RK,
TP63, TPGS1, TPK1, TPP2, TPRG1L, TPRKB, TPSAB1, TPT1, TPTE, TRADD, TRAPPC1, TRAPPC6A, TRIM13, TRIM22, TRIM29, TRIM34, TRIM36, TRIM39-RPP21, TRIM4, TRIM42, TRIM54, TRIM7, TRIP4, TRIQK, TRMT10B,
TRO, TRPC4, TRPC7, TRPT1, TRPV6, TSC22D3, TSEN15, TSGA13, TSPAN11, TSPAN19, TSPOAP1, TSPYL2, TSSK4, TTC1, TTC12, TTC21B, TTC23, TTC9C, TTYH1, TUBA1A, TUBA3D, TUBA3E, TUBA8, TUBGCP3, TUT1,
TXLNGY, TXNDC16, TXNDC9, TYK2, TYW1, TYW1B, TYW2, TYW5, UACA, UAP1, UBA5, UBALD2, UBAP1, UBE2B, UBE2C, UBE2D1, UBE2D3, UBE2L6, UBE2S, UBE2T, UBE4B, UBP1, UBQLN2, UBQLN3, UBR4,
UBXN11, UBXN6, UBXN7, UCN, UFD1, UFSP1, UGT1A1, UGT1A10, UGT1A8, UGT1A9, UGT2A3, UGT3A1, ULBP2, ULK4, UPF2, UPK3A, UPRT, UQCC5, UQCRC2, UQCRHL, USF3, USH1C, USP1, USP10, USP2,
USP38, USP49, UTS2B, UVRAG, VAPA, VASH2, VASN, VAT1L, VAV3, VBP1, VCAM1, VCAN, VCP, VEGFA, VEGFD, VEPH1, VEZT, VGLL1, VGLL4, VMAC, VPS13D, VPS35, VPS45, VPS50, VRK2,
VSIG1, VSIG2, VSIG4, VSX1, WASF3, WASHC2C, WASHC3, WBP1, WDCP, WDR24, WDR31, WDR35, WDR4, WDR62, WDR7, WDR81, WDR89, WFDC6, WIZ, WLS, WNT9B, WRAP53, WRNIP1, WT1, XAB2,
XCL2, XCR1, XKR6, XPC, XPO1, XPO7, XRCC3, YBX1, YIF1A, YIF1B, YJU2B, YPEL3, YPEL4, YWHAB, ZBED5, ZBTB11, ZBTB20, ZBTB34, ZBTB5, ZBTB7C, ZBTB9, ZC3H11D, ZC3H3, ZC4H2, ZCCHC14,
ZDHHC12, ZDHHC15, ZDHHC5, ZEB2, ZFAND1, ZFAND4, ZFAND6, ZFP42, ZFP91, ZFYVE1, ZFYVE21, ZHX1-C8orf76, ZIC1, ZIC3, ZIC4, ZIK1, ZMYM6, ZMYND11, ZMYND19, ZNF117, ZNF16, ZNF174, ZNF177, ZNF180, ZNF182,
ZNF222, ZNF225, ZNF230, ZNF234, ZNF250, ZNF263, ZNF280A, ZNF284, ZNF286A, ZNF286B, ZNF300, ZNF326, ZNF343, ZNF354A, ZNF354C, ZNF365, ZNF394, ZNF41, ZNF419, ZNF420, ZNF426, ZNF429, ZNF431, ZNF433, ZNF443,
ZNF444, ZNF446, ZNF451, ZNF460, ZNF471, ZNF483, ZNF490, ZNF492, ZNF493, ZNF502, ZNF506, ZNF507, ZNF530, ZNF536, ZNF543, ZNF555, ZNF556, ZNF559, ZNF559-ZNF177, ZNF574, ZNF575, ZNF585A, ZNF595, ZNF624, ZNF641,
ZNF644, ZNF652, ZNF675, ZNF679, ZNF680, ZNF681, ZNF689, ZNF691, ZNF70, ZNF705D, ZNF708, ZNF718, ZNF77, ZNF773, ZNF775, ZNF782, ZNF791, ZNF793, ZNF799, ZNF80, ZNF814, ZNF816, ZNF84, ZNF85, ZNF92,
ZNF93, ZNHIT6, ZRANB1, ZSCAN23, ZSCAN31, ZSCAN32, ZSCAN4, ZW10, ZYG11A

Gene set: NFYA
nuclear transcription factor Y, alpha. The protein encoded by this gene is one subunit of a trimeric complex, forming a highly conserved transcription factor that binds to CCAAT motifs in the promoter regions in a variety of genes. Subunit A associates with a tight dimer composed of the B and C subunits, resulting in a trimer that binds to DNA with high specificity and affinity. The sequence specific interactions of the complex are made by the A subunit, suggesting a role as the regulatory subunit. In addition, there is evidence of post-transcriptional regulation in this gene product, either by protein degradation or control of translation. Further regulation is represented by alternative splicing in the glutamine-rich activation domain, with clear tissue-specific preferences for the two isoforms. [provided by RefSeq, Jul 2008] (NCBI Entrez Gene Database, 4800)
Link: http://www.ncbi.nlm.nih.gov/gene/4800
